# ACAAGUC

Organism: Homo sapiens
Source: miEAA, miRBase Seed family mature

microRNAs (1):
- hsa-miR-6882-5p
